Organism: Homo sapiens
Source: Harmonizome dataset HMDB Metabolites of Enzymes
Set type: metabolite
Association: protein-metabolite associations by manual literature curation
Measurement: association by literature curation

Genes (34):
- APOA1 (apolipoprotein A1)
- APOA4 (apolipoprotein A4)
- APOA5 (apolipoprotein A5)
- APOB (apolipoprotein B)
- APOC3 (apolipoprotein C3)
- APOE (apolipoprotein E)
- CD36 (CD36 molecule (CD36 blood group))
- CEL (carboxyl ester lipase)
- CES1 (carboxylesterase 1)
- CETP (cholesteryl ester transfer protein)
- CPT1A (carnitine palmitoyltransferase 1A)
- CPT1B (carnitine palmitoyltransferase 1B)
- CPT2 (carnitine palmitoyltransferase 2)
- DGAT1 (diacylglycerol O-acyltransferase 1)
- DGAT2 (diacylglycerol O-acyltransferase 2)
- LIPA (lipase A, lysosomal acid type)
- LIPC (lipase C, hepatic type)
- LIPE (lipase E, hormone sensitive type)
- LIPF (lipase F, gastric type)
- LIPG (lipase G, endothelial type)
- LPL (lipoprotein lipase)
- MGLL (monoglyceride lipase)
- MOGAT1 (monoacylglycerol O-acyltransferase 1)
- MOGAT2 (monoacylglycerol O-acyltransferase 2)
- MOGAT3 (monoacylglycerol O-acyltransferase 3)
- MTTP (microsomal triglyceride transfer protein)
- P4HB (prolyl 4-hydroxylase subunit beta)
- PLB1 (phospholipase B1)
- PNLIP (pancreatic lipase)
- PNLIPRP1 (pancreatic lipase related protein 1)
- PNLIPRP2 (pancreatic lipase related protein 2 (gene/pseudogene))
- PNPLA3 (patatin like domain 3, 1-acylglycerol-3-phosphate O-acyltransferase)
- PNPLA4 (patatin like domain 4, phospholipase and triacylglycerol lipase)
- SLC27A1 (solute carrier family 27 member 1)

Gene list: TG(22:1(13Z)/24:1(15Z)/20:5(5Z,8Z,11Z,14Z,17Z))
Link: http://www.hmdb.ca/metabolites/HMDB51659
